GO term: NAD+ nucleosidase activity, cyclic ADP-ribose generating
Species: Arabidopsis thaliana
Database: Gene Ontology annotations
Description: Catalysis of the reaction: NAD+ + H2O = ADP-D-ribose + nicotinamide + H+, in a two step reaction: first an ADP-ribosyl cyclase reaction to synthesise cyclic ADP-ribose, followed by a cyclic ADP-ribose hydrolase reaction to generate (linear) ADP-ribose.
Identifier: GO:0061809
Synonyms: ADP-ribosyl cyclase/cyclic ADP-ribose hydrolase
Parent terms: is a hydrolase activity, hydrolyzing N-glycosyl compounds
Aspect: molecular function
Evidence codes: IDA direct assay; IEA electronic annotation; IMP mutant phenotype

Genes annotated directly (5):
- AT1G72900 (Toll-Interleukin-Resistance (TIR) domain-containing protein): enables, IDA PMID:39636666
- AT5G45200 (Disease resistance protein (TIR-NBS-LRR class) family): enables, IDA PMID:42092167; IEA
- RPP1 (Disease resistance protein (TIR-NBS-LRR class) family): enables, IDA PMID:38480885; IMP PMID:38480885; IEA
- AT1G47370 (Toll-Interleukin-Resistance (TIR) domain family protein): enables, IDA PMID:38480885; IMP PMID:38480885; IEA
- AT2G32140 (transmembrane receptor): enables, IDA PMID:38480885; IMP PMID:38480885

Genes annotated directly: enables, IEA (78):
AT5G45230 AT3G51570 AT1G72860 AT5G18370 AT5G46510 AT4G19520 TAO1 AT5G18360 AT5G44920 AT5G18350 AT5G51630 AT4G12010 AT5G40100 AT1G51270 AT3G44670 AT1G63880 AT5G40090 AT5G40910 PP2-A6 AT4G19530 AT5G45060 AT5G38350 AT5G40060 AT4G16960 AT5G38340
RPP5 AT1G63870 AT3G44630 AT4G09360 AT1G63740 AT4G16900 AT5G17680 CSA1 AT1G65850 AT5G11250 AT1G17600 AT2G16870 AT5G46450 AT4G19510 PP2-A5 AT5G41750 AT1G31540 AT3G04220 AT5G22690 AT3G44400 PP2-A8 RPP4 AT5G41550 AT4G16940 RPS6
AT1G63730 AT4G11170 AT5G58120 AT5G41740 AT4G16920 AT4G19500 RLM3 AT1G69550 AT4G36150 AT4G08450 AT1G17610 AT5G17970 AT3G25510 AT1G63750 SNC1 AT4G14370 AT2G17060 AT5G46520 AT5G49140 LAZ5 AT5G46270 AT1G56540 RLM1 RPS4 AT5G46260
AT5G46490 AT5G48770 WRR4
